Structure: larval abdominal intersegmental nerve neuron
Species: Drosophila melanogaster
Database: Alliance of Genome Resources curated wild-type expression
Description: Any neuron (FBbt:00005106) that fasciculates with some larval abdominal intersegmental nerve (FBbt:00002319).
Identifier: FBbt:00002320
Synonyms: abdominal anterior fascicle neuron
Parent terms: is a larval neuron
Child terms with annotated genes: larval abdominal lch5 neuron (17); abdominal lesA neuron (2); abdominal lesC neuron (1); larval abdominal lateral multidendritic neuron ldaB (1); larval abdominal lateral multidendritic neuron ldaA (5); abdominal dorsal multidendritic neuron (17); larval A1-7-innervating ISN motor neuron (10)

Genes expressed here (1):
- inaE (inactivation no afterpotential E): (embryonic stage, immunohistochemistry) PMID:33912677

Further genes annotated to more specific terms (44):
- Rfx (Rfx)
- futsch (futsch)
- exex (extra-extra)
- shep (alan shepard)
- tj (traffic jam)
- iav (inactive)
- pdm2 (POU domain protein 2)
- lov (jim lovell)
- amn (amnesiac)
- CG5359 (uncharacterized protein)
- Cirl (Calcium-independent receptor for alpha-latrotoxin)
- Dnah3 (dynein, axonemal, heavy chain 3)
- Dnai2 (dynein, axonemal, intermediate chain 2)
- fd3F (forkhead domain 3F)
- tup (tailup)
- Dnaaf3 (Dynein axonemal assembly factor 3)
- IFT46 (Intraflagellar transport 46)
- nub (nubbin)
- smid (smallminded)
- robo1 (roundabout 1)
- ppk (pickpocket)
- eve (even skipped)
- dar1 (dendritic arbor reduction 1)
- gcm (glial cells missing)
- nan (nanchung)
- trol (terribly reduced optic lobes)
- RapGAP1 (Rap GTPase activating protein 1)
- stan (starry night)
- Gr66a (Gustatory receptor 66a)
- ct (cut)
- kn (knot)
- RluA-1 (RluA pseudouridine synthase 1)
- per (period)
- nompC (no mechanoreceptor potential C)
- Root (Rootletin)
- elav (embryonic lethal abnormal vision)
- rho (rhomboid)
- Oseg2 (Outer segment 2)
- brat (brain tumor)
- grn (grain)
- Ih (I[[h]] channel)
- Rh6 (Rhodopsin 6)
- en (engrailed)
- TrpA1 (Transient receptor potential cation channel A1)
